Organism: Rattus norvegicus
Source: Alliance of Genome Resources disease annotations
Evidence codes: IAGP association of genotype and phenotype; IDA direct assay; IEA electronic annotation; IEP expression pattern; IMP mutant phenotype

Associated genes (63):
- Ada (adenosine deaminase): marker, IEP PMID:12472193
- Adipor1 (adiponectin receptor 1): marker, IEP PMID:16326833
- Adrb1 (adrenoceptor beta 1): marker, IEP PMID:21831645
- Akr1b1 (aldo-keto reductase family 1 member B1): marker, IEP PMID:17211565
- Avp (arginine vasopressin): implicated, IDA PMID:16497839
- Cbl (Cbl proto-oncogene): marker, IEP PMID:16644676
- Ccl11 (C-C motif chemokine ligand 11): marker via orthology, IEA based on CCL11 (Hsa)
- Cntf (ciliary neurotrophic factor): marker, IEP PMID:1571789
- Cycs (cytochrome c, somatic): implicated via orthology, IEA based on CYC1 (Sce)
- Cycs-ps9 (cytochrome c, somatic, pseudogene 9): implicated via orthology, IEA based on CYC1 (Sce)
- Cycsl2 (cytochrome c, somatic like 2): implicated via orthology, IEA based on CYC1 (Sce)
- Cycsl3 (cytochrome c, somatic like 3): implicated via orthology, IEA based on CYC1 (Sce)
- Cyct (cytochrome c, testis): implicated via orthology, IEA based on CYC1 (Sce)
- Cyp11a1 (cytochrome P450, family 11, subfamily a, polypeptide 1): marker, IEP PMID:18353182
- Cyp2c24 (cytochrome P450, family 2, subfamily c, polypeptide 24): implicated via orthology, IEA based on CYP2C9 (Hsa)
- Cyp2c55 (cytochrome P450, family 2, subfamily c, polypeptide 55): implicated via orthology, IEA based on CYP2C9 (Hsa)
- Cyp2c66 (cytochrome P450, family 2, subfamily c, polypeptide 66): implicated via orthology, IEA based on CYP2C9 (Hsa)
- Dock8 (dedicator of cytokinesis 8): implicated, IAGP PMID:16075370
- Drd1 (dopamine receptor D1): marker, IEP PMID:20339101
- Epas1 (endothelial PAS domain protein 1): marker, IEP PMID:17914354
- F2 (coagulation factor II, thrombin): marker via orthology, IEA based on F2 (Hsa)
- F7 (coagulation factor VII): marker via orthology, IEA based on F7 (Hsa)
- Gck (glucokinase): implicated via orthology, IEA based on GLK1 (Sce)
- Gip (gastric inhibitory polypeptide): marker via orthology, IEA based on GIP (Hsa)
- Gipr (gastric inhibitory polypeptide receptor): marker, IEP PMID:17505054
- Glp1r (glucagon-like peptide 1 receptor): implicated, IDA PMID:15879053
- Glrx5 (glutaredoxin 5): implicated via orthology, IEA based on GLRX5 (Hsa)
- Gpx1 (glutathione peroxidase 1): implicated via orthology, IEA based on GPX1 (Hsa)
- Grk2 (G protein-coupled receptor kinase 2): implicated, IDA PMID:16478977
- Hcrt (hypocretin neuropeptide precursor): marker, IEP PMID:12217430
- Hcrtr2 (hypocretin receptor 2): marker, IEP PMID:12217430
- Hp (haptoglobin): implicated via orthology, IEA based on HP (Hsa)
- Hrh3 (histamine receptor H3): implicated, IDA PMID:11684344
- Hspd1 (heat shock protein family D (Hsp60) member 1): marker, IEP PMID:15961182
- Hspg2 (heparan sulfate proteoglycan 2): marker via orthology, IEA based on HSPG2 (Hsa)
- Htr2a (5-hydroxytryptamine receptor 2A): implicated, IDA PMID:9128844
- Icam1 (intercellular adhesion molecule 1): marker, IEP PMID:20495289
- Il1a (interleukin 1 alpha): marker via orthology, IEA based on IL1A (Hsa)
- Il1b (interleukin 1 beta): marker, IEP PMID:17047293
- Il1rn (interleukin 1 receptor antagonist): marker via orthology, IEA based on IL1RN (Hsa)
- Il6 (interleukin 6): marker via orthology, IEA based on IL6 (Hsa)
- Itgam (integrin subunit alpha M): marker via orthology, IEA based on ITGAM (Hsa)
- Itgav (integrin subunit alpha V): marker via orthology, IEA based on ITGAV (Hsa)
- Ldha (lactate dehydrogenase A): marker, IEP PMID:12438314
- Lepr (leptin receptor): implicated, IAGP PMID:23304119; IMP PMID:26537785; IMP (Lepr<em4Lizh>) PMID:26537785
- Mdh2 (malate dehydrogenase 2): implicated via orthology, IEA based on mdh-2 (Cel)
- Mmp9 (matrix metallopeptidase 9): marker, IEP PMID:17272778
- Neurod1 (neuronal differentiation 1): implicated via orthology, IEA based on NEUROD1 (Hsa)
- Pcsk1 (proprotein convertase subtilisin/kexin type 1): implicated, IDA PMID:17131142 | marker, IEP PMID:7883951
- Pdx1 (pancreatic and duodenal homeobox 1): implicated via orthology, IEA based on PDX1 (Hsa), pdx1 (Dre) | marker, IEP PMID:10512364; IEP PMID:12438314
- Pklr (pyruvate kinase L/R): marker, IEP PMID:8605225
- Pla2g4a (phospholipase A2 group 4A): implicated, IDA PMID:7635966
- Pon1 (paraoxonase 1): implicated via orthology, IEA based on PON1 (Hsa)
- Ppargc1a (PPARG coactivator 1 alpha): marker, IEP PMID:19367030 | implicated, IDA PMID:22922125
- Prkcb (protein kinase C, beta): implicated, IDA PMID:15616014
- Prkcz (protein kinase C, zeta): implicated, IDA PMID:12960081
- Prnp (prion protein): implicated, IDA PMID:17146448
- Ptch1 (patched 1): marker via orthology, IEA based on PTCH1 (Hsa)
- Sbf1 (SET binding factor 1): implicated, IAGP PMID:10925780
- Sdc1 (syndecan 1): marker via orthology, IEA based on SDC1 (Hsa)
- Sod1 (superoxide dismutase 1): implicated via orthology, IEA based on SOD1 (Hsa)
- Tf (transferrin): implicated via orthology, IEA based on TF (Hsa)
- Tshb (thyroid stimulating hormone subunit beta): marker via orthology, IEA based on TSHB (Hsa)

Further genes annotated to more specific terms (15):
- Hspd1l1 (heat shock protein family D (Hsp60) member 1 like 1)
- Coq2 (coenzyme Q2, polyprenyltransferase)
- Slc27a1 (solute carrier family 27 member 1)
- Ccl5 (C-C motif chemokine ligand 5)
- Plekhs1 (pleckstrin homology domain containing S1)
- Prdx3 (peroxiredoxin 3)
- Plac8 (placenta associated 8)
- Neurog3 (neurogenin 3)
- Lep (leptin)
- Apoc3 (apolipoprotein C3)
- Hnf1a (HNF1 homeobox A)
- Adipor2 (adiponectin receptor 2)
- Pax6 (paired box 6)
- Wfs1 (wolframin ER transmembrane glycoprotein)
- RT1-Ba (RT1 class II, locus Ba)

Disease: hyperglycemia
Abnormally high BLOOD GLUCOSE level.
Identifier: DOID:4195
Synonyms: Hyperglycemias; Postprandial Hyperglycemia; Postprandial Hyperglycemias
Parent terms: is a glucose metabolism disease
Child terms with annotated genes: glucose intolerance (19)
